# MAPK3 (mitogen-activated protein kinase 3)

Organism: Homo sapiens
Source: KEA3, mentha library
Content: binding partners from mentha

Interacting proteins (205):
GMFB, PTPN5, FKBP2, LTN1, ETV1, TPM2, SCRIB, BCL2L11, SRC, TH, UXS1, RBM26, PHF3, DAPK1, PEDS1, PKM, ATOH1, H4C16, CPXM1, RET, USP21, TRIM54, CHEK2, PRDX3, ASNS,
ID2, TTC9C, CREBBP, NMD3, RALGDS, DUSP6, SPIB, CSTF2T, VTA1, FBXW7, ULK2, PFN1, CIITA, IER3, PNKD, PAK2, UBE2V1, PTPRK, TAF6, PTPRE, GTF2I, RPS6KA3, H2AC8, HTRA2, SYMPK,
SQSTM1, IP6K3, RPS6KA4, AKR1C1, MYC, FOXP2, CPLX4, PTPRC, GPS2, SIRT6, MCM2, RXRA, RNF114, MKNK1, ELK4, BRCA1, BTBD10, PCF11, PTPRR, BRAF, ZNF219, CASP8, PPP2CA, TP53, SP1,
ITGB3, VDR, NUP153, PTPRO, PTGS2, IQGAP1, DCUN1D1, MAP3K1, MAP2K2, MAPK1, RBM4, RPS6KA1, NUP58, UBTF, DUSP5, MAGED1, RPTOR, FASN, SNRNP27, NTMT1, CDC23, ELK1, CUEDC2, MAPK14, STAR,
WDR83, LMNB2, SYNE2, CDC25C, AMOT, PTPRJ, STAB2, MYOG, ITGAV, ATP5F1B, DUSP4, MBP, ZC3HC1, ATP1A1, PTPN11, USO1, TEK, MAPKAPK2, KIRREL2, BAG6, UBA1, SCAND1, DYNC1I2, TTC27, TBX3,
CREM, CAV1, PPP1CA, HDAC6, JUN, DUSP2, VPS52, DHPS, ILKAP, LYN, UBR5, PTPRG, SREBF2, C1QBP, MAP2K3, HDAC4, MAPK3, DCC, GSE1, DUSP1, PFKFB1, CRP, L3MBTL3, DUSP3, UBL4A,
PEA15, PTPRB, DUSP8, VCP, TULP3, VDAC1, GAB2, HTT, PTGDR, SNCA, NUDT21, ZDHHC11, PML, MAP2K1, AVPR2, ADAM15, ARRB2, RYK, SREBF1, HADH, FERMT2, RPS6KA2, APOL2, METTL2B, GALE,
LGALS3, CSTF1, TTYH3, RPS6KA6, MAGEA11, SNCG, TP53BP1, PLA2G4A, RAF1, MAP3K3, WDR43, DUSP9, ATF7IP, NAB2, CELF1, GH1, LAMTOR3, PTPN7, PFKM, HNF4A, TRPS1, INSR, ARRB1, DCP1A, GEMIN5,
TIAL1, IFI16, BLVRA, ATF2, HSCB
